Organism: Homo sapiens
Source: DisGeNET, all sources
Class: Disease or Syndrome

Score 0.3 or more (1):
- TP63 (tumor protein p63)

Score below 0.1, mostly text-mined (72):
- TP53 (tumor protein p53)
- ESR1 (estrogen receptor 1)
- PRL (prolactin)
- BCL2 (BCL2 apoptosis regulator)
- ERBB2 (erb-b2 receptor tyrosine kinase 2)
- PTEN (phosphatase and tensin homolog)
- TGFA (transforming growth factor alpha)
- FOSL1 (FOS like 1, AP-1 transcription factor subunit)
- ACP3 (acid phosphatase 3)
- AGTR2 (angiotensin II receptor type 2)
- APC (APC regulator of Wnt signaling pathway)
- TRIM23 (tripartite motif containing 23)
- BACH1 (BTB domain and CNC homolog 1)
- CA9 (carbonic anhydrase 9)
- CCND2 (cyclin D2)
- CD34 (CD34 molecule)
- CYP11A1 (cytochrome P450 family 11 subfamily A member 1)
- CYP17A1 (cytochrome P450 family 17 subfamily A member 1)
- EGFR (epidermal growth factor receptor)
- ERCC4 (ERCC excision repair 4, endonuclease catalytic subunit)
- GNB3 (G protein subunit beta 3)
- HRAS (HRas proto-oncogene, GTPase)
- HSD17B1 (hydroxysteroid 17-beta dehydrogenase 1)
- TNC (tenascin C)
- IGF1R (insulin like growth factor 1 receptor)
- IGF2 (insulin like growth factor 2)
- IL9 (interleukin 9)
- IL17A (interleukin 17A)
- KDR (kinase insert domain receptor)
- RPSA (ribosomal protein SA)
- LCN2 (lipocalin 2)
- LTF (lactotransferrin)
- MMP1 (matrix metallopeptidase 1)
- MMP9 (matrix metallopeptidase 9)
- MSH2 (mutS homolog 2)
- MT3 (metallothionein 3)
- MVD (mevalonate diphosphate decarboxylase)
- MYC (MYC proto-oncogene, bHLH transcription factor)
- PCNA (proliferating cell nuclear antigen)
- PGC (progastricsin)
- PPP1R8 (protein phosphatase 1 regulatory subunit 8)
- MAPK1 (mitogen-activated protein kinase 1)
- PRLR (prolactin receptor)
- PSMD7 (proteasome 26S subunit, non-ATPase 7)
- SLC5A5 (solute carrier family 5 member 5)
- TNF (tumor necrosis factor)
- VEGFA (vascular endothelial growth factor A)
- XRCC1 (X-ray repair cross complementing 1)
- SLC30A2 (solute carrier family 30 member 2)
- PAX8 (paired box 8)
- CXCR4 (C-X-C motif chemokine receptor 4)
- NAA10 (N-alpha-acetyltransferase 10, NatA catalytic subunit)
- ARHGEF2 (Rho/Rac guanine nucleotide exchange factor 2)
- PIWIL1 (piwi like RNA-mediated gene silencing 1)
- PTGES (prostaglandin E synthase)
- RABEPK (Rab9 effector protein with kelch motifs)
- LANCL1 (LanC like glutathione S-transferase 1)
- FST (follistatin)
- SEMA3C (semaphorin 3C)
- NMU (neuromedin U)
- EBNA1BP2 (EBNA1 binding protein 2)
- UBE2C (ubiquitin conjugating enzyme E2 C)
- BRMS1 (BRMS1 transcriptional repressor and anoikis regulator)
- CD274 (CD274 molecule)
- LINC00328 (long independently transcribed non-coding RNA 328)
- PIWIL2 (piwi like RNA-mediated gene silencing 2)
- PALB2 (partner and localizer of BRCA2)
- PPP1R2C (PPP1R2 family member C)
- ARMH1 (armadillo like helical domain containing 1)
- FAS-AS1 (FAS antisense RNA 1)
- PGR-AS1 (PGR antisense RNA 1)
- H3P28 (H3 histone pseudogene 28)

Disease: Breast Diseases
UMLS: C0006145
